Organism: Homo sapiens
Source: TFLink, small- and large-scale evidence

Targets (159):
ANG, ANKMY1, ANKRD62, AP5S1, APTX, ARRDC5, AXIN2, B4GAT1, BCAR3, BCKDHA, BET1, BIRC3, BLK, BMPR2, BTNL8, C2CD2, CALN1, CANX, CCDC107, CCDC186, CDKN1A, CFAP418, CHST14, CLNS1A, CMSS1,
COL6A2, COMMD10, COX11, COX15, CYP2C18, DNAAF11, DNAJA1, DPY30, EFNB2, EIF1, EIF2B1, EIF2B3, ENTPD4, ERCC1, ERRFI1, FAM24B, FANCI, FKTN, FMC1, FUS, GATC, GEMIN6, GLB1L, GLUD1, GNAI3,
GNB1, GNLY, GSK3B, GSTA4, GSTM4, GTF2H1, GTF2H3, H2BC4, H3C1, HDAC4, HIF1A, HMGA2, HPS5, INVS, KIF20B, KPNB1, KRR1, LRP3, LYG2, MACROD1, MAP1B, MAP1LC3B, MED16, MPC2, MYO16,
MZT1, NDUFS7, NEK10, NUP153, NUP85, OR2AT4, PARP2, PCLAF, PHLDA3, PIH1D1, PKNOX1, PLA2G4E, POLDIP3, POLG, PPP3CA, PPP6R3, PRMT5, PTCD3, R3HDM2, RAB10, RADX, RBM44, RFX7, RGS5, RNASE4,
RPAP1, RPAP2, RPL5, RPS13, RPS6, RSPH1, SACM1L, SAR1A, SAV1, SAYSD1, SCYL1, SEC22B, SELENBP1, SERPINE1, SHF, SIKE1, SIRAL1, SLCO2B1, ST13, STX16, STX16-NPEPL1, SUCLA2, TAF13, TBC1D32, TEAD2,
THADA, THUMPD3, TMCO2, TMEM218, TMEM248, TMEM259, TNFSF14, TOMM22, TOR1A, TPR, TRIAP1, TRIM41, TRIM7, TRIP4, TRUB2, TTC31, TUBB4A, TXN2, UHRF1, UNK, URB1, USP18, UTP3, VTI1A, WDR35,
YEATS2, YIPF2, ZC3H11D, ZFP36L1, ZNF300, ZNF567, ZNF790, ZNF839, ZNFX1

Transcription factor: BRF2 (BRF2 general transcription factor IIIB subunit)
